Organism: Homo sapiens
Source: miEAA, GO Annotations indirect mature (part 1 of 2)

microRNAs (2116):
hsa-miR-6877-5p, hsa-miR-323a-5p, hsa-miR-4712-5p, hsa-miR-6512-3p, hsa-miR-4781-3p, hsa-miR-3688-5p, hsa-miR-330-3p, hsa-miR-6732-5p, hsa-miR-4320, hsa-miR-4482-3p, hsa-miR-4683, hsa-miR-6165, hsa-miR-3181, hsa-miR-1269b, hsa-miR-6715b-5p, hsa-miR-1244, hsa-miR-1285-3p, hsa-miR-1225-5p, hsa-miR-4783-5p, hsa-miR-196a-5p, hsa-miR-4727-5p, hsa-miR-4451, hsa-miR-376b-3p, hsa-miR-6739-5p, hsa-miR-586,
hsa-miR-508-5p, hsa-miR-6830-5p, hsa-miR-7158-3p, hsa-miR-1252-3p, hsa-miR-411-5p, hsa-miR-548av-3p, hsa-miR-6074, hsa-miR-512-3p, hsa-miR-4754, hsa-miR-542-5p, hsa-miR-3685, hsa-miR-4697-3p, hsa-miR-624-5p, hsa-miR-6838-5p, hsa-miR-4638-5p, hsa-miR-1291, hsa-miR-411-3p, hsa-miR-500b-3p, hsa-miR-5583-5p, hsa-miR-371a-5p, hsa-miR-3127-3p, hsa-miR-16-2-3p, hsa-miR-190b-5p, hsa-miR-4515, hsa-miR-9-5p,
hsa-miR-380-3p, hsa-miR-6887-5p, hsa-miR-433-5p, hsa-miR-4646-3p, hsa-miR-6846-5p, hsa-miR-519d-5p, hsa-miR-3688-3p, hsa-miR-509-3-5p, hsa-miR-3622a-5p, hsa-let-7c-5p, hsa-miR-6804-5p, hsa-miR-545-3p, hsa-miR-7162-3p, hsa-miR-520e-3p, hsa-miR-1208, hsa-miR-6757-3p, hsa-miR-4778-5p, hsa-let-7e-5p, hsa-miR-6875-3p, hsa-miR-4653-5p, hsa-miR-548p, hsa-miR-6762-3p, hsa-miR-4314, hsa-miR-3667-5p, hsa-miR-4275,
hsa-miR-6829-5p, hsa-miR-525-3p, hsa-miR-148b-3p, hsa-miR-378e, hsa-miR-3129-5p, hsa-miR-6769b-5p, hsa-miR-6816-5p, hsa-miR-4671-3p, hsa-miR-4797-5p, hsa-miR-4796-3p, hsa-miR-324-3p, hsa-miR-6871-3p, hsa-miR-888-5p, hsa-miR-5572, hsa-miR-3664-3p, hsa-miR-2113, hsa-miR-4791, hsa-miR-3135a, hsa-miR-6131, hsa-miR-301a-3p, hsa-miR-4489, hsa-miR-383-3p, hsa-miR-15b-5p, hsa-miR-6820-3p, hsa-miR-6758-3p,
hsa-miR-1323, hsa-miR-4517, hsa-miR-548am-3p, hsa-miR-302e, hsa-miR-144-5p, hsa-miR-6756-5p, hsa-miR-548o-3p, hsa-miR-520d-5p, hsa-miR-342-5p, hsa-miR-6760-3p, hsa-miR-6750-3p, hsa-miR-3917, hsa-miR-3663-5p, hsa-miR-651-3p, hsa-miR-4422, hsa-miR-222-5p, hsa-miR-125a-5p, hsa-miR-3936, hsa-miR-5585-3p, hsa-miR-548a-3p, hsa-miR-130b-5p, hsa-miR-4634, hsa-miR-548s, hsa-miR-3689a-3p, hsa-miR-7855-5p,
hsa-miR-346, hsa-miR-615-5p, hsa-miR-1233-5p, hsa-miR-4495, hsa-miR-4793-5p, hsa-miR-548j-5p, hsa-miR-4265, hsa-miR-6809-3p, hsa-miR-4713-5p, hsa-miR-3120-5p, hsa-miR-33b-5p, hsa-miR-4753-5p, hsa-miR-296-5p, hsa-miR-33a-3p, hsa-miR-3180-3p, hsa-miR-363-5p, hsa-miR-181a-5p, hsa-miR-361-3p, hsa-miR-4656, hsa-miR-6085, hsa-miR-6864-5p, hsa-miR-30c-5p, hsa-miR-548w, hsa-miR-4301, hsa-miR-587,
hsa-miR-3650, hsa-miR-495-5p, hsa-miR-4524b-3p, hsa-miR-214-3p, hsa-miR-5683, hsa-miR-187-5p, hsa-miR-4728-5p, hsa-miR-23a-5p, hsa-miR-302d-3p, hsa-miR-412-3p, hsa-miR-539-3p, hsa-miR-873-5p, hsa-miR-548f-3p, hsa-miR-26a-1-3p, hsa-miR-943, hsa-miR-224-3p, hsa-miR-6780b-3p, hsa-miR-320b, hsa-miR-668-5p, hsa-miR-1304-3p, hsa-miR-4527, hsa-miR-5739, hsa-miR-557, hsa-miR-664a-5p, hsa-miR-6071,
hsa-miR-5195-5p, hsa-miR-1197, hsa-miR-8069, hsa-miR-4742-3p, hsa-miR-1266-5p, hsa-miR-502-3p, hsa-miR-106b-3p, hsa-miR-6747-5p, hsa-miR-3192-5p, hsa-miR-190a-5p, hsa-miR-4529-3p, hsa-miR-4751, hsa-miR-1286, hsa-miR-5695, hsa-miR-7160-3p, hsa-miR-3681-3p, hsa-miR-329-3p, hsa-miR-8054, hsa-miR-614, hsa-miR-6792-3p, hsa-miR-556-5p, hsa-miR-3622b-3p, hsa-miR-450a-2-3p, hsa-miR-5681a, hsa-miR-4454,
hsa-miR-7153-5p, hsa-miR-6845-5p, hsa-miR-6880-3p, hsa-miR-367-3p, hsa-miR-568, hsa-miR-455-5p, hsa-miR-4780, hsa-miR-644a, hsa-miR-548ba, hsa-miR-6515-3p, hsa-miR-4325, hsa-miR-6836-3p, hsa-miR-4740-5p, hsa-miR-7850-5p, hsa-miR-409-3p, hsa-miR-4531, hsa-miR-7113-5p, hsa-miR-199b-5p, hsa-miR-4659a-5p, hsa-miR-670-3p, hsa-miR-4722-5p, hsa-miR-3195, hsa-miR-7702, hsa-miR-216b-3p, hsa-miR-519b-3p,
hsa-miR-6505-3p, hsa-miR-2467-5p, hsa-miR-4692, hsa-miR-3619-5p, hsa-miR-559, hsa-miR-4790-3p, hsa-miR-4457, hsa-miR-3140-3p, hsa-miR-204-3p, hsa-miR-4478, hsa-miR-4743-3p, hsa-miR-3665, hsa-miR-4458, hsa-miR-6780b-5p, hsa-miR-6501-3p, hsa-miR-4296, hsa-miR-4485-5p, hsa-miR-3187-5p, hsa-miR-4269, hsa-miR-18b-5p, hsa-miR-4310, hsa-miR-3689b-3p, hsa-miR-555, hsa-miR-2116-3p, hsa-miR-6879-5p,
hsa-miR-6799-5p, hsa-miR-6834-5p, hsa-miR-3679-5p, hsa-miR-5007-5p, hsa-miR-616-3p, hsa-miR-3912-5p, hsa-miR-6516-5p, hsa-miR-4279, hsa-miR-6752-3p, hsa-miR-139-3p, hsa-miR-6848-5p, hsa-miR-4424, hsa-miR-3976, hsa-miR-580-3p, hsa-miR-548ao-5p, hsa-miR-4657, hsa-miR-6715b-3p, hsa-miR-1260a, hsa-miR-5700, hsa-miR-574-5p, hsa-miR-6805-5p, hsa-miR-3945, hsa-miR-484, hsa-miR-551b-5p, hsa-miR-652-3p,
hsa-miR-208b-3p, hsa-miR-548aj-5p, hsa-miR-452-5p, hsa-miR-570-3p, hsa-miR-34c-3p, hsa-miR-6884-5p, hsa-miR-502-5p, hsa-miR-4672, hsa-miR-4641, hsa-miR-3194-5p, hsa-miR-576-3p, hsa-miR-659-3p, hsa-miR-320d, hsa-miR-548ar-5p, hsa-miR-3158-3p, hsa-miR-6729-3p, hsa-miR-2278, hsa-miR-215-5p, hsa-miR-548at-3p, hsa-miR-7111-3p, hsa-miR-548h-5p, hsa-miR-22-3p, hsa-miR-593-5p, hsa-miR-16-1-3p, hsa-miR-4329,
hsa-miR-6736-3p, hsa-miR-4701-5p, hsa-miR-518a-5p, hsa-miR-3910, hsa-miR-6821-3p, hsa-miR-302c-5p, hsa-miR-3922-3p, hsa-miR-27a-5p, hsa-miR-6782-5p, hsa-miR-195-3p, hsa-miR-376a-3p, hsa-miR-548ah-3p, hsa-miR-3975, hsa-miR-8068, hsa-miR-3652, hsa-miR-3153, hsa-miR-4506, hsa-miR-550b-3p, hsa-miR-7106-3p, hsa-miR-4501, hsa-miR-935, hsa-miR-99b-5p, hsa-miR-4700-3p, hsa-miR-4666b, hsa-miR-4283,
hsa-miR-429, hsa-miR-8056, hsa-miR-30e-5p, hsa-miR-520c-5p, hsa-miR-1275, hsa-miR-4693-3p, hsa-miR-4488, hsa-miR-3200-5p, hsa-miR-7160-5p, hsa-miR-6769b-3p, hsa-miR-3132, hsa-miR-5584-5p, hsa-miR-20b-3p, hsa-miR-649, hsa-miR-3129-3p, hsa-miR-6721-5p, hsa-miR-186-5p, hsa-miR-4502, hsa-miR-378i, hsa-miR-590-3p, hsa-miR-4433a-3p, hsa-miR-3184-5p, hsa-miR-5708, hsa-miR-1909-3p, hsa-miR-3141,
hsa-miR-4659b-3p, hsa-miR-5195-3p, hsa-miR-6832-5p, hsa-miR-6818-5p, hsa-miR-6736-5p, hsa-miR-4486, hsa-miR-146b-5p, hsa-miR-877-3p, hsa-miR-548ak, hsa-miR-4724-5p, hsa-miR-221-5p, hsa-miR-4492, hsa-miR-6748-5p, hsa-miR-140-5p, hsa-miR-6825-5p, hsa-miR-6869-5p, hsa-miR-6835-5p, hsa-miR-6876-5p, hsa-miR-564, hsa-miR-657, hsa-miR-192-5p, hsa-miR-6867-3p, hsa-miR-3942-5p, hsa-miR-550a-5p, hsa-miR-8057,
hsa-miR-526b-3p, hsa-miR-3196, hsa-miR-181d-5p, hsa-miR-3944-3p, hsa-miR-6836-5p, hsa-miR-140-3p, hsa-miR-6732-3p, hsa-miR-5006-5p, hsa-miR-6764-5p, hsa-miR-328-3p, hsa-miR-575, hsa-miR-6815-3p, hsa-miR-496, hsa-miR-4725-5p, hsa-miR-337-3p, hsa-miR-135a-5p, hsa-miR-519a-5p, hsa-miR-3926, hsa-miR-548aq-5p, hsa-miR-4776-3p, hsa-miR-3167, hsa-miR-1180-5p, hsa-miR-8080, hsa-miR-514b-5p, hsa-miR-4667-5p,
hsa-miR-126-5p, hsa-miR-6730-5p, hsa-miR-584-3p, hsa-miR-4786-5p, hsa-miR-1911-3p, hsa-miR-4795-3p, hsa-miR-1270, hsa-miR-653-3p, hsa-miR-6854-3p, hsa-miR-302b-3p, hsa-miR-147a, hsa-miR-4522, hsa-miR-6785-5p, hsa-miR-7152-5p, hsa-let-7g-3p, hsa-miR-15a-3p, hsa-miR-1276, hsa-miR-5707, hsa-miR-944, hsa-miR-449c-3p, hsa-miR-4491, hsa-miR-6844, hsa-miR-802, hsa-miR-3915, hsa-miR-223-3p,
hsa-miR-5190, hsa-miR-10b-5p, hsa-miR-5092, hsa-miR-4277, hsa-miR-591, hsa-miR-8085, hsa-miR-3133, hsa-miR-7112-5p, hsa-miR-490-3p, hsa-miR-4537, hsa-miR-520f-5p, hsa-miR-4529-5p, hsa-miR-939-3p, hsa-miR-200c-5p, hsa-miR-8086, hsa-miR-8081, hsa-miR-6739-3p, hsa-miR-5011-5p, hsa-miR-524-5p, hsa-miR-6881-3p, hsa-miR-211-3p, hsa-miR-6129, hsa-miR-3920, hsa-miR-4498, hsa-miR-3675-5p,
hsa-miR-548ag, hsa-miR-4750-5p, hsa-miR-3074-3p, hsa-miR-432-3p, hsa-miR-4736, hsa-miR-212-5p, hsa-miR-550b-2-5p, hsa-miR-4308, hsa-miR-3185, hsa-miR-6088, hsa-miR-519e-5p, hsa-miR-450a-1-3p, hsa-miR-4427, hsa-miR-4707-3p, hsa-miR-4490, hsa-miR-545-5p, hsa-miR-548c-3p, hsa-miR-889-3p, hsa-miR-6784-5p, hsa-miR-488-3p, hsa-miR-562, hsa-miR-4659a-3p, hsa-miR-3691-3p, hsa-miR-663b, hsa-miR-219b-5p,
hsa-miR-6762-5p, hsa-miR-4643, hsa-miR-31-3p, hsa-miR-27b-5p, hsa-miR-6831-3p, hsa-miR-5703, hsa-miR-4762-5p, hsa-miR-7106-5p, hsa-miR-450b-5p, hsa-miR-1279, hsa-miR-3170, hsa-miR-4322, hsa-miR-506-3p, hsa-miR-4733-3p, hsa-miR-4512, hsa-miR-548ah-5p, hsa-miR-633, hsa-miR-1288-3p, hsa-miR-3689c, hsa-miR-508-3p, hsa-miR-6511a-5p, hsa-miR-3659, hsa-miR-548g-5p, hsa-miR-544b, hsa-miR-3157-5p,
hsa-miR-4514, hsa-miR-4307, hsa-miR-3169, hsa-miR-324-5p, hsa-miR-10b-3p, hsa-miR-323a-3p, hsa-miR-532-5p, hsa-miR-4645-3p, hsa-miR-4677-3p, hsa-miR-4804-3p, hsa-miR-6733-3p, hsa-miR-619-5p, hsa-miR-4741, hsa-miR-124-3p, hsa-miR-26a-5p, hsa-miR-101-3p, hsa-miR-6808-5p, hsa-miR-548x-3p, hsa-miR-374a-5p, hsa-miR-181b-5p, hsa-miR-1292-3p, hsa-miR-6877-3p, hsa-miR-7156-3p, hsa-miR-3138, hsa-miR-7844-5p,
hsa-miR-6720-5p, hsa-miR-769-3p, hsa-miR-6781-3p, hsa-miR-216a-3p, hsa-miR-4761-3p, hsa-miR-6809-5p, hsa-miR-3125, hsa-miR-6843-3p, hsa-let-7a-5p, hsa-miR-4719, hsa-miR-1228-3p, hsa-miR-3147, hsa-miR-1249-5p, hsa-miR-6804-3p, hsa-miR-6814-5p, hsa-miR-423-5p, hsa-miR-4744, hsa-miR-92a-2-5p, hsa-miR-4487, hsa-miR-5580-3p, hsa-miR-4789-5p, hsa-miR-548ao-3p, hsa-miR-6802-5p, hsa-miR-6806-3p, hsa-miR-30b-3p,
hsa-miR-377-5p, hsa-miR-499a-3p, hsa-miR-4640-5p, hsa-miR-8062, hsa-miR-2053, hsa-miR-493-5p, hsa-miR-654-3p, hsa-miR-29b-3p, hsa-miR-3662, hsa-miR-29a-5p, hsa-miR-326, hsa-miR-376b-5p, hsa-miR-338-5p, hsa-miR-522-5p, hsa-miR-5000-3p, hsa-miR-3199, hsa-miR-3617-5p, hsa-miR-409-5p, hsa-miR-8061, hsa-miR-6868-5p, hsa-miR-1207-5p, hsa-miR-4775, hsa-miR-6505-5p, hsa-miR-4661-3p, hsa-miR-1976,
hsa-miR-6842-5p, hsa-miR-8053, hsa-miR-509-5p, hsa-miR-383-5p, hsa-miR-3155b, hsa-miR-203a-3p, hsa-miR-151a-3p, hsa-miR-1268a, hsa-miR-661, hsa-miR-4720-5p, hsa-miR-485-5p, hsa-miR-1298-3p, hsa-miR-130b-3p, hsa-miR-448, hsa-miR-424-5p, hsa-miR-3119, hsa-miR-421, hsa-miR-516a-3p, hsa-miR-4738-5p, hsa-miR-34a-3p, hsa-miR-7845-5p, hsa-miR-4774-3p, hsa-miR-3144-5p, hsa-miR-513c-5p, hsa-miR-4632-5p,
hsa-miR-106a-3p, hsa-miR-6857-3p, hsa-miR-4785, hsa-miR-4703-5p, hsa-miR-208a-5p, hsa-miR-6878-3p, hsa-miR-199a-5p, hsa-miR-5590-3p, hsa-miR-6856-5p, hsa-miR-3150b-3p, hsa-miR-198, hsa-miR-4264, hsa-miR-578, hsa-miR-4423-3p, hsa-miR-3911, hsa-miR-4728-3p, hsa-miR-5091, hsa-miR-7107-3p, hsa-miR-516a-5p, hsa-miR-5692a, hsa-miR-299-3p, hsa-miR-4257, hsa-miR-892c-5p, hsa-miR-3925-5p, hsa-miR-544a,
hsa-miR-585-3p, hsa-miR-4708-5p, hsa-miR-607, hsa-miR-218-5p, hsa-miR-3163, hsa-miR-5196-5p, hsa-miR-100-5p, hsa-miR-4691-5p, hsa-miR-567, hsa-miR-5583-3p, hsa-miR-3714, hsa-miR-596, hsa-miR-4429, hsa-miR-3670, hsa-miR-891b, hsa-miR-6741-3p, hsa-miR-6081, hsa-miR-6076, hsa-miR-7114-3p, hsa-miR-6876-3p, hsa-miR-8087, hsa-miR-4421, hsa-miR-4799-3p, hsa-miR-4447, hsa-miR-500b-5p,
hsa-let-7d-5p, hsa-miR-7151-3p, hsa-miR-5187-5p, hsa-miR-134-3p, hsa-miR-6870-5p, hsa-miR-4432, hsa-miR-146a-5p, hsa-miR-1306-5p, hsa-miR-339-5p, hsa-miR-1238-3p, hsa-miR-200b-3p, hsa-miR-4723-3p, hsa-miR-520a-5p, hsa-miR-6763-3p, hsa-miR-374a-3p, hsa-miR-6769a-3p, hsa-miR-7152-3p, hsa-miR-936, hsa-miR-541-3p, hsa-miR-10a-5p, hsa-miR-6780a-5p, hsa-miR-6731-5p, hsa-miR-4452, hsa-miR-1268b, hsa-miR-548f-5p,
hsa-miR-645, hsa-miR-5701, hsa-miR-183-3p, hsa-miR-3166, hsa-miR-1285-5p, hsa-miR-4455, hsa-miR-3613-5p, hsa-miR-6778-5p, hsa-miR-6079, hsa-miR-4738-3p, hsa-miR-519c-5p, hsa-miR-6086, hsa-miR-623, hsa-miR-499a-5p, hsa-miR-6890-3p, hsa-miR-770-5p, hsa-miR-4508, hsa-miR-3978, hsa-miR-1271-5p, hsa-miR-548e-3p, hsa-miR-6779-3p, hsa-miR-6791-5p, hsa-miR-122b-5p, hsa-miR-4435, hsa-miR-4456,
hsa-miR-5087, hsa-miR-548v, hsa-miR-6728-5p, hsa-miR-6824-5p, hsa-miR-30c-1-3p, hsa-miR-7849-3p, hsa-miR-6797-5p, hsa-miR-652-5p, hsa-miR-4297, hsa-miR-5001-3p, hsa-miR-509-3p, hsa-miR-503-5p, hsa-miR-370-3p, hsa-miR-7851-3p, hsa-miR-6722-5p, hsa-miR-1258, hsa-miR-6743-5p, hsa-miR-6883-3p, hsa-let-7c-3p, hsa-miR-6735-5p, hsa-miR-3198, hsa-miR-302a-5p, hsa-miR-4436b-3p, hsa-miR-338-3p, hsa-miR-541-5p,
hsa-miR-548z, hsa-miR-5197-5p, hsa-miR-1290, hsa-miR-5696, hsa-miR-376c-5p, hsa-miR-4799-5p, hsa-miR-449b-3p, hsa-miR-130a-5p, hsa-miR-548az-5p, hsa-miR-520a-3p, hsa-miR-370-5p, hsa-miR-4500, hsa-miR-4313, hsa-miR-4758-5p, hsa-miR-4252, hsa-miR-6078, hsa-miR-3943, hsa-miR-5589-3p, hsa-miR-4717-3p, hsa-miR-7154-3p, hsa-miR-3938, hsa-miR-518f-5p, hsa-miR-6852-3p, hsa-miR-6821-5p, hsa-miR-6873-3p,
hsa-miR-16-5p, hsa-miR-3116, hsa-miR-4795-5p, hsa-miR-4662a-3p, hsa-miR-5587-3p, hsa-miR-340-5p, hsa-miR-924, hsa-miR-378a-3p, hsa-miR-4771, hsa-miR-3909, hsa-miR-573, hsa-miR-4293, hsa-miR-4534, hsa-miR-6840-5p, hsa-miR-1179, hsa-miR-548i, hsa-miR-185-5p, hsa-miR-6872-5p, hsa-miR-1913, hsa-miR-6869-3p, hsa-miR-98-3p, hsa-miR-3942-3p, hsa-miR-3126-5p, hsa-miR-500a-3p, hsa-miR-6514-5p,
hsa-miR-331-3p, hsa-miR-4520-2-3p, hsa-miR-3164, hsa-miR-196a-3p, hsa-miR-2861, hsa-miR-762, hsa-miR-6788-3p, hsa-miR-6716-5p, hsa-miR-942-3p, hsa-miR-1914-5p, hsa-miR-604, hsa-miR-100-3p, hsa-miR-501-5p, hsa-miR-7158-5p, hsa-miR-1302, hsa-miR-519e-3p, hsa-miR-5192, hsa-miR-6083, hsa-miR-6894-5p, hsa-miR-675-3p, hsa-miR-490-5p, hsa-miR-6769a-5p, hsa-miR-641, hsa-miR-513a-5p, hsa-miR-511-3p,
hsa-miR-8076, hsa-miR-6823-5p, hsa-miR-4504, hsa-miR-3128, hsa-miR-1178-3p, hsa-miR-4725-3p, hsa-miR-6508-3p, hsa-miR-6851-5p, hsa-miR-30a-5p, hsa-miR-4784, hsa-miR-3189-3p, hsa-miR-5194, hsa-miR-548am-5p, hsa-miR-501-3p, hsa-miR-548d-3p, hsa-miR-6861-5p, hsa-miR-4539, hsa-miR-7108-3p, hsa-miR-4635, hsa-miR-3065-5p, hsa-miR-450b-3p, hsa-miR-6865-3p, hsa-miR-4755-3p, hsa-miR-3122, hsa-miR-576-5p,
hsa-miR-655-3p, hsa-miR-1229-5p, hsa-miR-5093, hsa-miR-1296-5p, hsa-miR-5581-3p, hsa-miR-520f-3p, hsa-miR-1470, hsa-miR-425-5p, hsa-miR-1229-3p, hsa-miR-6790-3p, hsa-miR-4290, hsa-miR-507, hsa-miR-570-5p, hsa-miR-6510-5p, hsa-miR-6858-5p, hsa-miR-3616-3p, hsa-miR-30d-5p, hsa-miR-6777-5p, hsa-miR-7-2-3p, hsa-miR-194-3p, hsa-miR-548o-5p, hsa-miR-4468, hsa-miR-492, hsa-miR-874-3p, hsa-miR-6782-3p,
hsa-miR-6816-3p, hsa-miR-6776-3p, hsa-miR-3921, hsa-miR-4430, hsa-miR-8077, hsa-miR-1321, hsa-miR-410-3p, hsa-miR-4648, hsa-miR-6832-3p, hsa-miR-5690, hsa-miR-6853-3p, hsa-miR-4756-5p, hsa-miR-885-3p, hsa-miR-135b-3p, hsa-miR-3180, hsa-miR-548c-5p, hsa-miR-4482-5p, hsa-miR-6859-3p, hsa-miR-1284, hsa-miR-3927-3p, hsa-miR-1185-2-3p, hsa-miR-133b, hsa-miR-5571-5p, hsa-miR-223-5p, hsa-miR-550a-3p,
hsa-miR-6866-5p, hsa-miR-3974, hsa-miR-548e-5p, hsa-miR-4735-5p, hsa-miR-2392, hsa-miR-6885-5p, hsa-miR-6500-3p, hsa-miR-1243, hsa-miR-5787, hsa-miR-4767, hsa-miR-593-3p, hsa-miR-4653-3p, hsa-miR-6801-5p, hsa-miR-4752, hsa-miR-431-5p, hsa-miR-6740-5p, hsa-miR-7155-3p, hsa-miR-520g-3p, hsa-miR-4661-5p, hsa-miR-4505, hsa-miR-4766-5p, hsa-miR-588, hsa-miR-5089-5p, hsa-miR-5697, hsa-miR-548ay-5p,
hsa-miR-6786-3p, hsa-miR-4642, hsa-miR-663a, hsa-miR-3144-3p, hsa-miR-99a-5p, hsa-miR-6740-3p, hsa-miR-32-3p, hsa-let-7g-5p, hsa-miR-4255, hsa-miR-1298-5p, hsa-miR-103b, hsa-miR-7111-5p, hsa-miR-1245b-3p, hsa-miR-6860, hsa-miR-9-3p, hsa-miR-6717-5p, hsa-miR-3074-5p, hsa-miR-4714-5p, hsa-miR-548ad-5p, hsa-miR-21-5p, hsa-miR-4418, hsa-miR-7977, hsa-miR-4327, hsa-miR-569, hsa-miR-135a-3p,
hsa-miR-378h, hsa-miR-4776-5p, hsa-miR-320e, hsa-miR-4511, hsa-miR-3928-5p, hsa-miR-6861-3p, hsa-miR-6760-5p, hsa-miR-92b-5p, hsa-miR-548a-5p, hsa-miR-378a-5p, hsa-miR-4680-3p, hsa-miR-4303, hsa-miR-7113-3p, hsa-miR-4330, hsa-miR-3165, hsa-miR-6720-3p, hsa-miR-561-3p, hsa-miR-1305, hsa-miR-548ax, hsa-miR-3123, hsa-miR-8083, hsa-miR-92b-3p, hsa-miR-7150, hsa-miR-4781-5p, hsa-miR-3136-3p,
hsa-miR-1257, hsa-miR-6883-5p, hsa-miR-5094, hsa-miR-6828-3p, hsa-miR-181c-5p, hsa-miR-28-5p, hsa-miR-4659b-5p, hsa-miR-4676-5p, hsa-miR-6779-5p, hsa-miR-26b-5p, hsa-miR-6811-5p, hsa-miR-2277-5p, hsa-miR-625-5p, hsa-miR-216b-5p, hsa-miR-1324, hsa-miR-6775-5p, hsa-miR-627-3p, hsa-miR-372-5p, hsa-miR-4433b-5p, hsa-miR-4475, hsa-miR-5582-3p, hsa-miR-1537-5p, hsa-miR-6749-3p, hsa-miR-202-3p, hsa-miR-548x-5p,
hsa-miR-6125, hsa-miR-30b-5p, hsa-miR-204-5p, hsa-miR-626, hsa-miR-3934-3p, hsa-miR-613, hsa-miR-3609, hsa-miR-4694-5p, hsa-miR-125b-5p, hsa-miR-6734-5p, hsa-miR-335-3p, hsa-miR-6891-5p, hsa-miR-6513-5p, hsa-miR-3135b, hsa-miR-7108-5p, hsa-miR-197-5p, hsa-miR-4727-3p, hsa-miR-6801-3p, hsa-miR-335-5p, hsa-miR-6852-5p, hsa-miR-624-3p, hsa-miR-670-5p, hsa-miR-29c-3p, hsa-miR-6126, hsa-miR-548av-5p,
hsa-miR-8058, hsa-miR-107, hsa-miR-5587-5p, hsa-miR-605-5p, hsa-miR-1255b-5p, hsa-miR-373-5p, hsa-miR-3176, hsa-miR-4471, hsa-miR-3940-5p, hsa-miR-6738-5p, hsa-miR-7-5p, hsa-miR-3941, hsa-miR-599, hsa-miR-885-5p, hsa-miR-656-3p, hsa-miR-3190-3p, hsa-miR-548au-5p, hsa-miR-4720-3p, hsa-miR-1307-3p, hsa-miR-143-3p, hsa-miR-185-3p, hsa-miR-5004-5p, hsa-miR-218-1-3p, hsa-miR-483-5p, hsa-miR-6810-3p,
hsa-miR-5003-5p, hsa-miR-6133, hsa-miR-95-5p, hsa-miR-6855-5p, hsa-miR-6134, hsa-miR-4716-5p, hsa-miR-498-5p, hsa-miR-218-2-3p, hsa-miR-302c-3p, hsa-miR-4677-5p, hsa-miR-548h-3p, hsa-miR-451b, hsa-miR-133a-3p, hsa-miR-4287, hsa-miR-6858-3p, hsa-miR-539-5p, hsa-miR-4535, hsa-miR-1226-5p, hsa-miR-766-3p, hsa-miR-6750-5p, hsa-miR-500a-5p, hsa-miR-6072, hsa-miR-4507, hsa-miR-4469, hsa-miR-154-5p,
hsa-miR-6874-3p, hsa-miR-558, hsa-miR-3613-3p, hsa-miR-4755-5p, hsa-miR-3151-3p, hsa-miR-4476, hsa-miR-1224-3p, hsa-miR-33b-3p, hsa-miR-4428, hsa-miR-548ai, hsa-miR-4480, hsa-miR-371b-3p, hsa-miR-98-5p, hsa-miR-6775-3p, hsa-miR-17-5p, hsa-miR-4446-5p, hsa-miR-320c, hsa-miR-6828-5p, hsa-miR-4324, hsa-miR-6756-3p, hsa-miR-6753-3p, hsa-miR-2117, hsa-miR-211-5p, hsa-miR-466, hsa-miR-1245a

microRNA set: biological process (GO:0008150)
